Organism: Homo sapiens
Source: ChEA3 tissue library, lung
Content: genes co-expressed with the factor in samples of this tissue

Co-expressed genes (300):
RP11-96C23.11, TNPO3, YBX1P3, HNRNPA1P67, ADRA1A, RP11-310N16.1, ACTL11P, RBMX2P3, PTP4A2, CASP16P, VDAC1P4, FKBP14, LCA5L, AGAP12P, CDK5RAP1, RP11-481K16.2, TCHP, CSNK1E, RPL23AP2, SYTL4, KLHL27, C8orf48, A4GALT, LYPD5, FAM209B,
SPRYD7, RP11-64B16.2, MAGI2, ZSCAN25, MTATP6P27, KLHL20, FTLP6, LRRC49, RPL23AP57, FAAP20, ZGRF1, RP3-340B19.2, FAM161B, CAMKMT, OLA1P3, USP9YP4, AIRIM, SGTB, OLFM2, KLK2, PIF1, RP11-208P4.1, PHOX2A, RNASEH1, CDON,
SERBP1P5, MSI1, AC019109.1, DIS3L, POU6F1, ZRANB3, UBAP2, TVP23C, RPS13P2, SMARCAL1, HNRNPR, SLC35F5, PPP1R37, NFYC, RP11-624J6.2, MYOZ3, LA16C-431H6.6, SCRG1, RPS11P6, APC2, TOP6BL, AGAP9, PRR13P5, E2F2, ATP1B4,
LCN15, VDAC3, FAAP24, AC016549.1, L3MBTL2, RIT1, RP11-567M21.3, EIF1, TMEM78, C8orf58, ZFP14, MRPL46, RP11-480I12.9, TVP23B, CSPG4P12, HEATR3, MRI1, RP5-961K14.2, HSPE1P10, ZNF90, FAM186A, SNUPN, ACAD8, CRYGS, CCDC171,
SLC36A3, ACSM2B, MAP3K13, PGA3, GOLGA8R, RP11-234A1.1, RAD9A, LCN12, CEACAM8, BCORP1, GATAD1, LINC00933, PRIM2, ZNF433, GPR37L1, C1orf167, TMEM266, ZNF275, NKIRAS1, HRH1, BDH1, ZNF549, RP11-124D2.7, RP11-15G8.1, KYAT1,
ATP1B3, TARS3, GALNT9, ZWILCH, RP11-111H13.1, RP11-77H9.1, RP11-80H18.3, GFOD3P, GALK1, TUFM, RHOBTB3, ATP5F1AP2, LY6K, PDE1B, MMP24OS, PCLAF, ZNF622, LYRM7, FBXO31, DNAI4, EDF1, FRRS1L, CENPK, OGG1, VPS11,
DNAJB5P1, FGF13, SLC26A8, GMCL1, SLC23A3, EIF2B4, ZNF785, ATAD5, ZNF251, FCF1, HMGXB4, SRSF12, FTLP2, BST1, NKIRAS2, CD248, C4orf46, ZBTB3, C3orf62, AMER1, SMIM14, PAQR3, TRABD2A, CTRL, ZC3H12B,
RUFY3, POU5F1B, TRIM27, CHRNB4, PANO1, RP11-231P20.6, NNAT, RILPL1, NGRN, PRICKLE3, TMEM145, LLPH, SLC52A1, AC156455.2, EMC3-AS1, COX20, RPL37, AC092933.4, PRDM15, SNF8, ZBED11, METTL22, CA5A, ZNF230, TMEM191C,
TMPRSS11BNL, LGSN, ABCC6, BHMT, KIAA0586, FGF14, KIAA2013, ZNF808, RP11-809N15.3, KLHL34, ATP5MF, DPY19L4, ATG9B, MARCKS, ANKRD16, RP11-475C16.1, PHLPP2, EXOC3L2, FAM220A, DIPK1A, PRR3, PTPN14, DUSP28, PDAP1, DET1,
MRPS33, CEP104, RPL15P3, VDAC1P8, ZNF525, MTO1, BTBD7, KIN, ZC3H10, ZNF415, ZC4H2, ZSCAN12, GRSF1, SHROOM2, RBM12B, ZNF223, RMP64, LRRC37A2, SLC2A5, RGS11, ZYG11A, VPS33A, CFAP119, PIGG, FPGT,
NOS1, AFG3L1P, PUS1, ZNF234, GAK, CCDC62, POMGNT1, EIF4ENIF1, BRD2, CSAG2, ZNF514, RP11-949J7.8, WFDC1, CDRT4, ZNF557, RP11-746M1.2, CLDN16, COX7B, RFX1, COG8, MTND4P24, ACTG1P9, WDR55, ZFP41, NUS1P2,
AKT2, PDPR, ZNF260, DNLZ, GLCCI1, ZNF667, ZNF444, MKRN3, SEMA3A, TAOK1, AC111200.2, SIRT7, FTCD, CDK16, SLC66A1, RUNDC3A, SETD6, CES2, GREB1, TECPR1, IFT38, ZNF329, ELF2, ZNF252P, CA13

Transcription factor: JRK (Jrk helix-turn-helix protein)
